# POU5F1

Organism: Homo sapiens
Source: Harmonizome dataset ENCODE Transcription Factor Targets
Set type: transcription factor
Association: target gene-transcription factor associations by binding of transcription factor near transcription start site of gene
Measurement: transcription factor DNA-binding by ChIP-seq

POU class 5 homeobox 1. This gene encodes a transcription factor containing a POU homeodomain that plays a key role in embryonic development and stem cell pluripotency. Aberrant expression of this gene in adult tissues is associated with tumorigenesis. This gene can participate in a translocation with the Ewing's sarcoma gene on chromosome 21, which also leads to tumor formation. Alternative splicing, as well as usage of alternative AUG and non-AUG translation initiation codons, results in multiple isoforms. One of the AUG start codons is polymorphic in human populations. Related pseudogenes have been identified on chromosomes 1, 3, 8, 10, and 12. [provided by RefSeq, Oct 2013] (NCBI Entrez Gene Database, 5460)

Genes (192):
SRRD, DNAJB5, ZNF428, DHRS3, ALOXE3, CRYZL1, C1R, LOC652276, SMARCAD1, KPNA2, DHX8, MIR302B, LAMP1, MIR4429, NCAM2, C6orf52, MALAT1, SCN1A, PCSK1, SFRP2, ESRG, PDCL, MACROH2A1, MIR367, MYNN,
CAPS2, C1orf210, TRIM24, GRID2, CHFR, H2BC7, LINGO1, WDR74, POU6F1, POLR2A, APOBEC3D, TJP2, QSER1, PPP2R3A, CDX1, MIR302C, TUT1, MIR302D, MIR4792, FGF2, DAGLB, STOX2, HORMAD2, HESX1, LEFTY1,
NADK, H1-2, CD200, MIR3687-1, EEF1A1, NPAS4, SCNN1A, POGZ, MIR885, PLXNA2, MIR92B, MIR4521, SET, MRPL44, SNRPN, E2F7, NOTCH1, HNF1A-AS1, H1-5, COXFA4L3, NDUFS7, ATF7IP, FBXO40, SSBP2, H3C2,
IL22RA2, NRARP, MIR4708, CBY1, LRRC4C, H2BC6, ITSN1, PPP1R15B, GADD45G, RNU4ATAC, LRRTM4, FCHO1, TNFRSF11A, IER5L, MIR3191, TBL1X, PDHA2, NANOG, CCDC63, ESRP1, GDF3, FGFR2, MIR3648-1, RIF1, HOXB1,
GRM2, PIPOX, CIROZ, H4C11, MIR663A, NCOR2, H2AC7, CCDC85A, ELL, ZNF589, ZNF436, DPPA4, DBIL5P2, CA2, TLE1, MYO1F, RP9P, AKIRIN1, LCORL, NEUROG1, FAT1, H3C4, KDM2B, MIR301B, ZNF536,
TCF7L1, MIR302A, MIR1538, SRRM4, HPS4, SLC25A18, ZNF343, GIMAP5, TGIF2, H2AC6, LRRTM3, MIR4674, INO80C, AGPAT4-IT1, PLAC8, RBM17, H2BC8, OLAH, THEM4, CNR2, PXDN, CNOT12, CSF2RB, GABRA5, H2AC16,
BRINP2, MIR3190, LINC00273, NFAT5, ALDH1A2, ANP32B, SNX16, UBC, GRWD1, NR6A1, REST, MIR9-2, MIR21, SHF, ARID2, CACNA2D1, NFE2L3, USP44, MIR130B, NOXRED1, PTPN2, H2BC4, ZBTB4, ETV5, MRPL48,
ARHGAP42, H2AC8, CACHD1, PAK1IP1, OBI1, FSBP, USP15, PLEKHG2, LOC100288748, TRIM38, STAT3, SGMS2, DUSP12, LOC100131496, ARSJ, ZFP36L1, LGALS12

Link: http://www.ncbi.nlm.nih.gov/gene/5460
